Organism: Homo sapiens
Source: Harmonizome dataset GWASdb SNP-Disease Associations
Set type: disease
Association: gene-disease associations by manual GWAS curation
Measurement: genetic association by data aggregation from genome-wide association and other genetic association studies

Genes (1221):
IL33R IL23R HLA-DQA1 RPL22L1 LNPEP IPO8 GPX2 LPP IL18RAP PROC IL18R1 SLC9A4 GPATCH4 ATG16L1 TNPO3 SMC1B SMG7 SNAPC4 BLTP1 KCTD10 MED4 GOLGB1 ENTPD3 NOD2 GSTCD
ZPBP2 TSBP1 GSDMB NOTCH4 IKZF3 SLC9A2 AGER THSD4 CRP ATXN2 GEN1 NDUFA13 PEX6 GNB1L SLF2 IL1R1 FAM20A SH2B3 RBM39 ABI3BP CARINH MRPS17 GPR65 IL36R TGM5
INTS12 HTR4 KIAA1328 EEF1D NMRAL1 NKX2-3 ETS1 NDUFV3 MFAP2 PBX2 GPR161 INTS9 TAGAP PLA2G4C TMEM128 PYGM ERCC3 RAB23 BBS2 CERS5 GATAD2A RARB SPRED2 TMEM156 ORMDL3
CHI3L1 CLRN2 HSD17B12 MBNL1 RABEP1 C1orf115 CARD8 CRB1 LACC1 PUS10 SLC30A8 ODF2L CDC123 BRCA1 GSDMA RAB5C CEP43 MST1 TNS1 USP13 UROS LRMDA ADGRG6 ARHGEF19 CTSH
STAT3 PTCH1 DCTN5 IL33 TTC21A AKAP6 JAKMIP3 ADAM19 CFDP1 CCDC38 PIGF ENTPD1 SPRYD4 PACSIN2 DNER FAM13A CRHR1 DOCK4 TMEM129 ZNF207 GAK CDK2 ARHGEF15 SMG1 SEC16A
STARD3 ATG10 HLA-DPA1 ZSCAN31 CMAHP PTPN2 TNFSF15 KIF24 BACH2 IGFLR1 ARHGEF38 HNMT VRK3 ZMIZ1 CDKAL1 ABCC3 ITLN1 TAMM41 RANGAP1 ACAP1 NRG1 ICOSLG RAD50 TAPBPL RCHY1
MMEL1 HNF1A QRSL1 SMAD3 PYHIN1 GSTM3 USF1 PSMD3 ICOS TTC3 EEF1G ARHGAP31 PLEK ARMC2 LPIN2 PGAP3 ZNF559 ZFYVE19 LRP1 ANTXR1 IL2RB WDR36 ALDH7A1 IQCB1 CPEB4
YIPF7 GTF2H1 ACLY NCAPD2 SPRYD7 LIN52 UQCC5 MED24 SPTLC2 RAB31 LOC100506403 IL6R PRPF6 LOC153910 TAX1BP1 ATPAF1 PDE11A PDE4D KHNYN N4BP2 TYW1 VASP MECOM FBXW8 CCHCR1
PRH1-PRR4 NDUFAF2 LOC400794 EMC8 UBE2QL1 POC1B MMP15 RNF32 SLC25A16 POLR1A SPG7 TSEN2 ABHD12 PPT2 HPSE2 TUSC3 CNPY4 NAV2 CEP89 PKHD1L1 GAB1 ASB1 MCTP1 SEC31A WWOX
PSAP DAAM2 KLHL23 P4HA3 CHRNA3 PRKD1 IL13 RORA MCM3AP C21orf91-OT1 STYXL1 RNASET2 ERBB2 MB21D2 GRIA4 FLCN PM20D2 HSPBAP1 WDR35 EEF1AKMT3 CENATAC ITGA1 DENND1B CASC15 SLC22A5
MICB CENPQ RPA2 ZNF117 PPP1R12B EPHA5 PTPN1 DNAAF9 TTI2 SLC4A4 TCAP BTNL2 ADTRP SLC7A7 KLHL5 SBF1 GABARAPL2 TESK2 KYAT3 NEDD4L ABHD10 EIF2AK1 ZNF148 MOG PPP1R14C
PADI3 PRKAA2 ARHGEF17 SH2D3A MAP3K1 ASTN2 PRKG1 HLA-DPB1 NTNG1 SRP9 DDX39B LRRC3C CGGBP1 ALDH9A1 RSU1 FER1L4 RHOQ TRERF1 ALDH1L2 ATRNL1 SVEP1 TRA2A SLC24A3 LY6G6D CDKL1
CHRNA2 MSH3 LRP2BP LOC284837 SURF4 BOC ABCC4 TYMS C4orf33 SEMA5A TAP2 MTX3 SOCS5 PCDH15 TAF7 CRIM1 SNRPN KCNQ5 ZBTB25 KLB MRPL14 UACA PNMT PADI2 SAR1A
ATP8B1 KCNG4 CHD7 NDUFAB1 LOC643542 MAGI2 ATG2B PCNX2 EXOSC7 GIPC2 TEP1 SNX29 PDZRN4 SGSM1 EEIG2 FBXO38 UEVLD UBASH3A HIVEP3 ATP11AUN PLXNA4 AGFG1 DCBLD2 ATG3 TMEM132B
NOS2 TSPAN10 COL1A2 NR1I2 VPS53 SLFN5 PLA1A FBLN5 CAMTA1 KIAA0825 C1QTNF3-AMACR PXYLP1 LEPR CDH17 OXR1 OSTF1 BAALC LOC100287329 PITPNC1 ADARB1 DCLK1 TNXB STARD13 NMNAT1 ALK
GJA1 DPP10 PGBD1 SORCS1 MRPL52 FCRLB SLC22A23 CDHR3 WDR41 FGD6 ERBB3 SMG6 SMARCB1 RIMS1 SOCS6 LOC100507616 KCNQ1 FAS GNA12 ADRA1B CD69 GALNT14 ATXN2L NUP210 LRRC23
LHFPL6 PIGN ACO1 TRIM71 DNAJC1 DEUP1 ZNF665 MKLN1 ZNF333 LOC100506354 IGHMBP2 NFATC1 PGM2 KDELR3 ACE HSF2BP DOCK7 LOC284294 CEP72 DCPS AHI1-DT SPATS2L HMGXB3 RAB5B UBA6
TMF1 RNF14 RHBDD1 IGSF3 ANK1 SNTG1 SLC12A1 KANK1 TSGA10 ZNF607 UFSP2 LOC100133286 ONECUT1 NMT2 OSBPL3 EAF2 CDH13 WDR27 NFIA BCL2L12 EFCAB6 ZBTB20 CDH23 NID2 CTNNA3
CTNND2 G2E3 ANKS3 PDE9A GRM5 LRRC9 DDR1 VMP1 TMEM61 EPB41L2 SLC5A7 TSHR ZNF804B ASXL3 SLC24A2 NRG3 MYO7B AGL PRKCE PRKCQ GNGT1 GNA13 MAP3K5 CTSS WDR25
ROBO2 PLAAT5 SNTG2 MACROD2 SYNPO2 MAVS TLN1 ZNF71 PTPRU TRIM27 TBC1D10A GTF2H4 TMC3 EPS8L2 GNPTAB RAB2A HERC5 CNTLN UNC79 COL22A1 XPR1 CSMD1 S100B PTPRN2 CPS1
CPSF2 DLGAP1 AKAP12 ZMYND8 TSNARE1 HLA-DQB1 CD82 SYT10 APTX STYK1 CNDP2 GSTO2 SGPP2 MSH5 DCAF4 RPS6KA2 CHTOP SEC61A2 ARMS2 AHRR SLC3A1 SUOX SNRPF DOCK2 RFC4
ULK4 PLPP3 BRWD1 CRCP KIF18B ARHGAP8 RASAL1 NRDE2 RAD51 SYNPR CIT RBM6 LOC645177 BLK ITGB5 PEAK1 ZNF772 LINC00466 TBCA UBAP2L YTHDC1 SEZ6L IKZF4 MYH2 ABR
AGA ITGA2 IRF2 TSHZ3 XAB2 TTC7A GLIS3 MICAL2 P2RX7 MEI1 MYT1L DNAH12 TCP11L1 IPCEF1 ASB3 GNA14 IL1RN ALDH3A2 LY86-AS1 RAPGEF2 MGC27382 TAF1B TNIP1 PTPRD HCN1
ANKIB1 RAB39A FOXRED1 TTLL5 CLOCK PPA1 ZNF501 ZNF10 ADGB PML FBXO25 TSC1 TMEM131L EHD4 GFM1 XYLT1 SULF1 YES1 CDYL TTLL9 PAX3 COL16A1 MANBA BCAR3 FBXO11
ACOXL EFCAB14 SYN3 PCNX1 RALB PAK6 IMMP2L NMU ANKRD22 CHST14 VIRMA SMARCA4 BARX2 KIAA0930 TMTC4 NOP14 LOC100507377 SLC12A9 EGFLAM GRIN2A MTMR3 GALNT16 SNF8 ZNF503-AS1 TRAF5
DAG1 ABCC8 GABRB1 FSTL4 C6orf52 FYB2 MUTYH KDM4D AOX2P HLA-DRA DDX18 HS1BP3 LIPF ZNF132 PPM1A MYO1D FILIP1 CEP68 SCHIP1 PARVB CCT5 GABRB3 ZNF585B PAK5 PIK3IP1
TMEM132D BNC2 ZNF471 SOX5 NEGR1 STAMBPL1 DLG2 CA10 MYLK RIN3 FER1L6 TGFB1 DOCK10 RYR2 CPNE4 TCF12 ATF2 MYH4 CACNA2D1 TTC27 HTR1F TNKS ZNF146 FIG4 LSM4
SORCS2 KALRN FRMD4A LRRC4C UNC5C SPINT2 USP47 USP48 FSIP1 ARSB B4GALT1 MTHFD1L CAMTA2 SLC6A19 PDE1C POLR1E SLC12A8 UTRN ADGRB3 FRK IRAK2 LRRC43 LRRC3B CIITA PDZD2
NTM NLRP2 ATXN7L1 CHID1 GABBR2 ZNF423 ADORA1 STK32A YLPM1 RACK1 MBOAT1 HS3ST2 TMOD1 C12orf60 LOC100506023 COL5A3 C19orf12 ABCB10 POLI ACP6 CPM TRPM3 LINC01194 LINC00486 ABCA11P
KCNIP4 NR1D1 PTGR1 ABLIM1 RPTOR DNHD1 ZNF322 DNAAF10 PREP LRP1B SGMS1 OR2C1 REEP1 HPN NDUFB7 VARS2 CD55 RBFOX1 ENPP5 PINX1 NME4 FANCA DNMT3B CYFIP2 SMARCA5
GNG4 LOC285819 GCK SWI5 VSTM2L TMCO4 BEND5 C8A EFCAB11 SCNN1A MTMR6 UNC13C MCOLN2 CLEC19A CCDC25 FLJ33534 TREML2 FAM221A PPP2CA GLB1L3 TASOR DCDC2 BEST1 FOXP1 FOCAD
TCP11L2 NR2C1 SPATC1 SUN1 NIPAL4 PHACTR2 SORBS2 DAB1 ATP9A LOC100506985 MTUS2 AK8 FSTL5 ST3GAL3 SIRAL2 ZNF668 NPC1L1 TMBIM4 CGN GSTA4 ADCY9 LOC441204 DPY19L1P1 HMOX2 AOX1
MAP3K3 C1orf21 LBH RAB10 AKAP13 CACUL1 HS3ST4 F13A1 MSRA LAMA1 TBC1D15 PLXDC2 MTHFD1 LAMC1 CDH11 LOC644145 FLNB IL16 CATSPERD ACTN4 AGGF1 POLR1D FHIP2A ZFYVE1 NECAB2
MPPED2 NANP PKP1 TMCC1 FKBP14 HK1 OSMR FCRL1 MEGF11 ERC2 ARMC1 C6 GRK5 ERICH1 PTPRT SLC25A21 CARM1 RNF181 THBS4 CD28 APBB2 EYA2 AUTS2 NGFR TIMCC
CREB5 ADCY2 CFAP54 RASSF2 OR51B5 CPVL REPS1 C19orf38 NEBL CCDC140 ACACA CLIP3 ABCA1 PCDHGC4 PPFIA2 OTUD3 ZEB1 GREM2 RAB38 HACL2 TMEM161B BTN2A1 HLA-F-AS1 ZDHHC21 GPLD1
CDH2 SLC6A5 HERC2 STAT4 SGCZ ANO2 PLGRKT TMEM62 DMRT3 VWF PIP5K1B SHISA9 TMEM237 GPR180 DRD2 RBBP5 RCC2 UBR3 NPAS3 FOXN3 ABL1 SLC66A3 TRPC7 DHX58 PRKCI
MTERF4 RBM18 CIMIP5 ASIC2 ETFRF1 KAT2B SLC39A11 PTPRR ANLN UTP20 SYNE2 FAM149A ADARB2 CBFA2T3 TRAF3IP3 FMNL2 GRIN2B YAF2 RMP64 ZNF215 PLCXD2 SLC39A12 NDUFS8 ADRB2 HECW1
CHL1 CRYBG1 MAP3K7CL MEIS2 MAPK10 MYO10 SLC2A12 TANGO2 TRPC3 TBCD MTNR1B EIF3D TXNRD2 LRRC28 UBE2D3 NCAM2 HPF1 TACR3 USP3 RNF43 PHYH GYS2 CEP350 NIN ATF5
RABGAP1L SMPD3 SLC35D4 RBM25 TNFSF11 TUT7 LMX1A SPINK8 ZNF3 LOC100506664 SBNO2 ANKAR WDFY2 CACNA1C NFKBIZ UQCRB CMBL SCARB1 SLC45A2 SCAMP1 MRPL36 EXT1 TBC1D7 TRIM34 RNF212
PTPRO BIRC5 RCBTB1 MEIOB SLC35F3 GNL2 MYLK-AS1 SPTBN1 PI16 PTGIS PNPLA3 SHANK3 PSMA2 CNST RMDN3 C1orf162 RUNX2 RSPRY1 USP49 L3HYPDH INKA2 CNGB1 GUCY2C CFAP61 LIMK2
IL17RD TRIM54 ZNF304 DNM1 RESF1 FBXO45 CPT1A FHIP2B SGCD NEK9 EIF4G3 LOC100630923 RBMS2 ART3 IVD FAM81A AKAP3 KMO TMTC1 VAMP8 SH3TC1 FRYL MYH11 LYRM7 ZG16B
ELAPOR1 RGL1 PLEC IRS1 WASL ASRGL1 AXIN1 DGKE TARBP1 DGKD CSF3R PUS7L MAEA ANXA6 NDC80 NMT1 STX7 ME2 FLYWCH1 TMEM232 ADCY10 SESN1 PLEKHG4B DEAF1 SRC
PVT1 PAXIP1 ARHGAP26 TBC1D1 MGME1 SESTD1 LRRC47 MCMBP LSM14A GCKR MAS1 CCDC174 PRRC2A TMEM220 XPO7 AK5 GSR IL10 BCAS4 FKBP5 HECW2 FLVCR1 SP140 RPN2 MIB1
ABCC10 HIGD1C PLEKHM3 PPP3R1 ENAH DNAH17 CPLX4 GGNBP2 RAMP1 NLRC5 IFT57 CDC16 WNT16 IQGAP1 NOM1 WNT3 NCOA4 GATB TMEM140 RAB14 DYRK1A PYY TESPA1 NUP188 LINC00254
RBM27 PRPSAP2 ITGB1BP1 ROBO1 GALNT10 TTC17 HMBOX1 ZNF616 GFM2 HFE PFN4 DOCK9 MEIS1 ADGRD2 WDR59 WNT5B AKNAD1 PPP1CB FYB1 MADD ZNF57 ITGB3BP SEMA3F DLEU2 TOR3A
CCDC149 CACNA1I FKBP15 SUFU ANGPT1 TRIM44 RIPOR2 PDE7B TRPV3 PALD1 ATXN1 NDRG4 CPNE5 GATA4 UTP18 C1orf52 OMA1 ZNF429 SPAST NWD2 NUMB ERC1 TNFRSF13B LRGUK RNF10
LPCAT1 STIMATE-MUSTN1 CDC34 CRYAB NUP50 YBX1 FURIN GLI3 NCOA1 DMXL2 OXTR CDCA7 RDH10 KLF12 ARHGAP40 CRYBG2 ZNF75A ESR1 CUL5 NARS2 KREMEN1 GLCCI1 IGFBPL1 SLC6A17 ZNF221
INPP1 HLA-DMB PSMG2 LYPD5 ATM COG5 ANG TMC2 LRP2 CSRNP2 LOC100130987 LSS KLHDC8B AGR2 LOC100506498 ATP2B4 MOV10L1 ST8SIA6 BBS12 ZNF767P LRRC69 CADPS ABCF2 RIPK1 UBE2E1
CRHBP SLAIN1 SRPK2 PRSS3 AK3 FBXL17 IQGAP2 CBLB CEP63 SLC17A7 ODF1 SHLD1 TANC1 GRIK2 WNK2 KLF3 ADAMTS12 COL24A1 KIAA1217 ZBTB40 SNAP91

Set: asthma
A chronic respiratory disease manifested as difficulty breathing due to the narrowing of bronchial passageways.. Tendency of the smooth muscle of the tracheobronchial tree to contract more intensely in response to a given stimulus than it does in the response seen in normal individuals. This condition is present in virtually all symptomatic patients with asthma. The most prominent manifestation of this smooth muscle contraction is a decrease in airway caliber that can be readily measured in the pulmonary function laboratory.|A form of bronchial disorder with three distinct components: airway hyper-responsiveness (RESPIRATORY HYPERSENSITIVITY), airway INFLAMMATION, and intermittent AIRWAY OBSTRUCTION. It is characterized by spasmodic contraction of airway smooth muscle, WHEEZING, and dyspnea (DYSPNEA, PAROXYSMAL).|A bronchial disease that is characterized by chronic inflammation and narrowing of the airways, which is caused by a combination of environmental and genetic factors resulting in recurring periods of wheezing (a whistling sound while breathing), chest tightness, shortness of breath, mucus production and coughing. The symptoms appear due to a variety of triggers such as allergens, irritants, respiratory infections, weather changes, excercise, stress, reflux disease, medications, foods and emotional anxiety. (Experimental Factor Ontology, EFO_0000270)
Link: http://jjwanglab.org/gwasdb/gwasdb2/gwasdb2/go_trait/DOID:2841
